Organism: Rattus norvegicus
Source: Alliance of Genome Resources disease annotations
Evidence codes: IEA electronic annotation

Associated genes (5):
- Grtp1 (growth hormone regulated TBC protein 1): implicated via orthology, IEA based on MSB3 (Sce), MSB4 (Sce)
- Tbc1d10a (TBC1 domain family, member 10a): implicated via orthology, IEA based on MSB3 (Sce), MSB4 (Sce)
- Tbc1d10b (TBC1 domain family, member 10b): implicated via orthology, IEA based on MSB3 (Sce)
- Kdm3a (lysine demethylase 3A): marker via orthology, IEA based on KDM3A (Hsa)
- Ewsr1 (EWS RNA-binding protein 1): implicated via orthology, IEA based on EWSR1 (Hsa)

Disease: Ewing sarcoma
A connective tissue cancer that has material basis in neural crest cells derives from undeveloped, undifferentiated neuroectoderm.
Identifier: DOID:3369
Synonyms: ES; Ewing's family localized tumor; Ewing's Sarcoma; Ewing's sarcoma/peripheral primitive neuroectodermal tumor; Ewing's Tumor; Ewings sarcoma
Parent terms: is a sarcoma; is a connective tissue cancer
